GO term: regulation of Wnt signaling pathway
Species: Danio rerio
Database: Gene Ontology annotations
Description: Any process that modulates the frequency, rate or extent of the activity of the Wnt signal transduction pathway.
Identifier: GO:0030111
Synonyms: regulation of frizzled signaling pathway; regulation of frizzled signalling pathway; regulation of Wnt receptor signaling pathway; regulation of Wnt receptor signalling pathway; regulation of Wnt-activated signaling pathway
Parent terms: is a regulation of signal transduction
Regulates: regulates Wnt signaling pathway
Child terms with annotated genes: positive regulation of Wnt signaling pathway (47); negative regulation of Wnt signaling pathway (69); regulation of canonical Wnt signaling pathway (93); regulation of non-canonical Wnt signaling pathway (14)
Aspect: biological process
Evidence codes: IBA biological aspect of ancestor; IGI genetic interaction; IMP mutant phenotype; ISS sequence or structural similarity

Genes annotated directly (7):
- tmem237b (transmembrane protein 237b): involved in, ISS
- lrp5 (low density lipoprotein receptor-related protein 5): acts upstream of or within, IMP PMID:33957005
- ddx3xa (DEAD-box helicase 3 X-linked a): acts upstream of or within, IMP PMID:41393511
- cemip2 (cell migration inducing hyaluronidase 2): involved in, IMP (regulates Wnt signaling pathway) PMID:31444829
- axin2 (axin 2 (conductin, axil)): acts upstream of or within, IMP PMID:40574420
- lypd6 (LY6/PLAUR domain containing 6): acts upstream of or within, IGI with ZFIN:ZDB-MRPHLNO-041217-12, ZFIN:ZDB-MRPHLNO-041217-13, ZFIN:ZDB-MRPHLNO-131112-3 (part of dorsal/ventral axis specification) PMID:23987510; IMP (part of dorsal/ventral axis specification) PMID:23987510
- tmem237a (transmembrane protein 237a): involved in, ISS

Genes annotated directly: involved in, IBA (5):
ankrd6b, gskip, zgc:113363, mdfic, ankrd6a

Further genes annotated to more specific terms (121):
csnk1g1, wif1, nphp4, psen1, gid8a, trip12, znrf3, csnk1db, gpc5c, nkd1, grk5, sulf2a, draxinb, otud5a, tmem198ab, tollip, nlk2, wnt5b, rnf14, tle3a, chd8, apc, dact3b, tmem170b, rack1,
apc2, dab2, LOC558876, tmem88a, tmem131l, jade1, LOC100500933, notum2, nrarpb, rnf25, rspo1, ccnyl1, prdm5, lmbr1l, rspo3, nkd2a, caprin2, lzts2b, nipblb, reck, sfrp1a, lzts2a, sulf2b, jupa, fto,
draxina, btk, ppm1aa, nup62l, otud5b, gsk3bb, fgf8a, rgs3a, wnt16, sdhaf2, tpbg1a, si:ch211-204c21.1, wnt8a, hwa, frmd8, znf703, stk3, amer1, prr7, csnk1g2a, fam53b, crbn, ccdc136b, notum1a, ppm1ab,
amer2, zmp:0000000524, dvl3a, csnk1da, lgr4, wnt11f2, tle3b, dact3a, tcf7l1a, dact1, atp6ap2, ppp2r3a, tmem88b, bcl9, nxn, adgra3, tmem198aa, ppm1bb, trabd2a, sostdc1b, tpbg1b, fgf3, dkk1a, gpc3, apcdd1l,
pygo2, rnf146, rnf213a, nradd, lbx2, axin1, nkd2b, trabd2b, fzd5, rnf43, mylipb, notum1b, adnpb, gsk3ba, tnksb, gid8b, zranb1b, vangl2, nrarpa, gpx4b, grb10b
